superpathway of heme biosynthesis
Saccharomyces cerevisiae, YeastCyc, ConsensusPathDB

Genes (8):
HEM1, HEM12, HEM13, HEM14, HEM15, HEM2, HEM3, HEM4
